# GO0051584 regulation of dopamine uptake involved in synaptic transmission

Organism: Homo sapiens
Source: miEAA, miRWalk GO mature

microRNAs (6):
hsa-let-7d, hsa-miR-128-3p, hsa-miR-148b-3p, hsa-miR-26b-5p, hsa-miR-504-5p, hsa-miR-7-5p
